Organism: Homo sapiens
Source: miEAA, miRWalk GO mature

microRNAs (48):
hsa-let-7b-5p hsa-miR-100-5p hsa-miR-103a-3p hsa-miR-106b-5p hsa-miR-107 hsa-miR-10b-5p hsa-miR-124-3p hsa-miR-125b-5p hsa-miR-128-3p hsa-miR-1301-3p hsa-miR-130b-5p hsa-miR-132-3p hsa-miR-138-5p hsa-miR-142-3p hsa-miR-148b-3p hsa-miR-155-5p hsa-miR-16-5p hsa-miR-181a-5p hsa-miR-181b-5p hsa-miR-183-5p hsa-miR-192-5p hsa-miR-193b-3p hsa-miR-197-3p hsa-miR-199a-5p hsa-miR-20a-5p
hsa-miR-21-5p hsa-miR-215-5p hsa-miR-218-5p hsa-miR-22-3p hsa-miR-23a-3p hsa-miR-26b-5p hsa-miR-29a-3p hsa-miR-30a-5p hsa-miR-30b-5p hsa-miR-32-5p hsa-miR-320a-3p hsa-miR-335-5p hsa-miR-34b-5p hsa-miR-34c-5p hsa-miR-370-3p hsa-miR-373-3p hsa-miR-375-3p hsa-miR-484 hsa-miR-489-3p hsa-miR-7-5p hsa-miR-92a-3p hsa-miR-92b-3p hsa-miR-99b-3p

microRNA set: GO0006641 triglyceride metabolic process
